Organism: Homo sapiens
Source: CellMarker 2.0
Tissue: Lung
Condition: normal

Marker genes (11):
- ACTA2 (actin alpha 2, smooth muscle): experiment (PMID 33707239)
- EPCAM (epithelial cell adhesion molecule): experiment (PMID 32832598)
- LGR6 (leucine rich repeat containing G protein-coupled receptor 6): experiment (PMID 33707239)
- MFAP5 (microfibril associated protein 5): experiment (PMID 33707239)
- PDGFRA (platelet derived growth factor receptor alpha): experiment (PMID 33707239)
- PDGFRB (platelet derived growth factor receptor beta): experiment (PMID 33707239)
- PECAM1 (platelet and endothelial cell adhesion molecule 1): experiment (PMID 32832598)
- PTPRC (protein tyrosine phosphatase receptor type C): experiment (PMID 32832598)
- S100A4 (S100 calcium binding protein A4): experiment (PMID 32832598)
- VIM (vimentin): experiment (PMID 32832598)
- WNT2 (Wnt family member 2): experiment (PMID 33707239)

Cell type: Mesenchymal cell, Lung
Cell Ontology: CL:0008019
Papers: Single-cell RNA sequencing reveals profibrotic roles of distinct epithelial and mesenchymal lineages in pulmonary fibrosis. Science advances 2020 (PMID 32832598) | Immune cells surveil aberrantly sialylated O-glycans on megakaryocytes to regulate platelet count. Science (New York, N.Y.) 2021 (PMID 33707239)
